# nerve ring

Organism: Caenorhabditis elegans
Source: WormEnrichr library Anatomy GeneRIF
Set type: genes linked to the term through PubMed papers that mention both

Genes (16):
rnf-1 unc-6 hlh-16 mls-2 cwn-2 sup-1 sdn-1 madd-2 unc-119 unc-40 dnj-14 cam-1 hlh-17 tyra-2 vab-3 pfn-1
